GO term: positive regulation of peroxisome proliferator activated receptor signaling pathway
Species: Homo sapiens
Database: Gene Ontology annotations
Description: Any process that activates or increases the frequency, rate or extent of the peroxisome proliferator activated receptor signaling pathway.
Identifier: GO:0035360
Synonyms: positive regulation of peroxisome proliferator activated receptor signalling pathway; positive regulation of peroxisome proliferator-activated receptor signaling pathway; positive regulation of PPAR signaling pathway
Parent terms: is a regulation of peroxisome proliferator activated receptor signaling pathway; is a positive regulation of intracellular signal transduction
Regulates: positively regulates peroxisome proliferator activated receptor signaling pathway
Aspect: biological process
Evidence codes: IDA direct assay; IEA electronic annotation; IGI genetic interaction; ISS sequence or structural similarity

Genes annotated directly (6):
- ASXL2 (ASXL transcriptional regulator 2): involved in, IDA PMID:21047783
- BMP2 (bone morphogenetic protein 2): acts upstream of or within, IGI with TGFB1, PPARG (occurs in smooth muscle cell of the pulmonary artery; has input PPARG; part of negative regulation of transforming growth factor beta receptor signaling pathway) PMID:28467929
- CITED2 (Cbp/p300 interacting transactivator with ED-rich tail 2): involved in, IDA PMID:15051727
- GPS2 (G protein pathway suppressor 2): involved in, ISS; IEA
- LMO3 (LIM domain only 3): involved in, IDA PMID:23823477
- PTGIS (prostaglandin I2 synthase): involved in, IDA PMID:11551955

Genes annotated directly: involved in, IEA (4):
ALOX15B FABP5 JUND LEP
